Organism: Mus musculus
Source: miEAA, miRWalk GO mature

microRNAs (3):
mmu-miR-181a-5p, mmu-miR-15a-5p, mmu-miR-340-5p

microRNA set: GO0006013 mannose metabolic process
